microRNA set: PSENEN
Species: Homo sapiens
Database: miEAA, miRTarBase mature

microRNAs (24):
hsa-miR-1343-3p, hsa-miR-214-5p, hsa-miR-30c-1-3p, hsa-miR-30c-2-3p, hsa-miR-3173-3p, hsa-miR-3192-5p, hsa-miR-4428, hsa-miR-4477b, hsa-miR-6132, hsa-miR-6510-5p, hsa-miR-6728-3p, hsa-miR-6731-5p, hsa-miR-6742-3p, hsa-miR-6748-3p, hsa-miR-6783-3p, hsa-miR-6788-5p, hsa-miR-6792-5p, hsa-miR-6836-5p, hsa-miR-6852-5p, hsa-miR-6878-5p, hsa-miR-6891-5p, hsa-miR-7856-5p, hsa-miR-8085, hsa-miR-939-3p
